Fatty-acyl-CoA Metabolic Process (GO:0035337)
Homo sapiens, Enrichr library GO Biological Process 2026

Set type: genes annotated to a Gene Ontology biological process
Resource: http://www.geneontology.org/

Genes (24):
- ACACA (acetyl-CoA carboxylase alpha)
- ACSL3 (acyl-CoA synthetase long chain family member 3)
- ACSL4 (acyl-CoA synthetase long chain family member 4)
- ACSM2A (acyl-CoA synthetase medium chain family member 2A)
- BCKDHA (branched chain keto acid dehydrogenase E1 subunit alpha)
- BCKDHB (branched chain keto acid dehydrogenase E1 subunit beta)
- CBR4 (carbonyl reductase 4)
- DBT (dihydrolipoamide branched chain transacylase E2)
- DGAT1 (diacylglycerol O-acyltransferase 1)
- DGAT2 (diacylglycerol O-acyltransferase 2)
- DLD (dihydrolipoamide dehydrogenase)
- FAR1 (fatty acyl-CoA reductase 1)
- FAR2 (fatty acyl-CoA reductase 2)
- FASN (fatty acid synthase)
- FITM2 (fat storage inducing transmembrane protein 2)
- GCDH (glutaryl-CoA dehydrogenase)
- HSD17B4 (hydroxysteroid 17-beta dehydrogenase 4)
- HTD2 (hydroxyacyl-thioester dehydratase type 2)
- NUDT19 (nudix hydrolase 19)
- NUDT7 (nudix hydrolase 7)
- PPT1 (palmitoyl-protein thioesterase 1)
- PPT2 (palmitoyl-protein thioesterase 2)
- SLC27A2 (solute carrier family 27 member 2)
- THEM5 (thioesterase superfamily member 5)
